Gene list: CML-T1
Species: Homo sapiens
Database: Harmonizome dataset COSMIC Cell Line Gene CNV Profiles
Description: disease: leukemia, T cell (Cell Line Ontology, CLO_0002527)
Set type: cell line
Association: gene-cell line associations by copy number variation of gene across cell lines
Measurement: copy number variation by microarray

Low copy number (14):
EPCAM, MIR559, TRAV12-1, MSH2, TRAV20, TRD, MTRNR2L6, LINC00226, PRSS1, TRA, TRGC2, TRAC, TRDC, TARP
